pulmonary aspergilloma
Homo sapiens, Harmonizome dataset DISEASES Text-mining Gene-Disease Association Evidence Scores

An aspergillosis that presents as a clump of tangled mass of Aspergillus fungus fibres, blood clots, and white blood cells, which exists in the cavities of the lungs that develop in an area of previous lung disease or lung scarring. (Human Disease Ontology, DOID_0050153)

Set type: disease
Association: gene-disease associations from automated text-mining of biomedical literature
Measurement: association by text-mining

Genes (10):
FLNC, LIN7A, DOCK8, CACNA1B, PPT1, FBXL20, CRP, TG, SMUG1, CD4
